Gene set: MP_THORACIC_VERTEBRAL_TRANSFORMATION
Species: Mus musculus
Database: MSigDB 2026.2.Mm, Mammalian Phenotype Ontology
Description: homeotic transformation of any thoracic vertebrae to adopt the fate of another vertebrae
Exact source: MP:0004618

Members (50):
Acvr2b, Asxl2, Bmi1, Bmper, Btg2, Cdx1, Cdx2, Cdx4, Dnmt3b, E2f6, Fgfr1, Gdf11, Gt(ROSA)26Sor, Hoxa10, Hoxa11, Hoxa6, Hoxb5, Hoxb6, Hoxb8, Hoxc10, Hoxc4, Hoxc6, Hoxc8, Hoxc9, Hoxd8,
Kat2a, Kat6a, Kmt2a, Mllt3, Mtf2, Nacc1, Ndrg2, Pcgf2, Pcgf6, Pgap1, Phc2, Psip1, Rara, Rarg, Rnf2, Sf3b1, Sf3b4, Suz12, Tapt1, Tasp1, Tert, Tshz1, Wfikkn1, Wnt3a, Zbtb16
